# GOCC_RIBOSE_PHOSPHATE_DIPHOSPHOKINASE_COMPLEX

Organism: Mus musculus
Source: MSigDB 2026.2.Mm, GO cellular component

ribose phosphate diphosphokinase complex

Members (5):
Prps1, Prps1l3, Prps2, Prpsap1, Prpsap2

Exact source: GO:0002189
